Organism: Homo sapiens
Source: MSigDB 2026.2.Hs, GO biological process

Members (195):
RAMP3 TACR1 GPR6 ADCY8 GLP1R MRGPRX4 VIP GPR4 SCTR GNAQ ADCY1 AKAP6 NRXN1 CNR1 MC4R RXFP2 ADRA1D OR6A2 CALCB ADISSP PTGER1 CRHR2 ADGRG2 TAC1 TRH
GPHA2 ADCYAP1R1 ADM2 ADGRG5 RAP1B FFAR4 ATP2B4 CXCL11 OR51E2 MC5R HRH3 GALR1 TACR3 MC1R ASIP MC3R GNA13 APLP1 PDE4D PDE2A HTR4 OR5AN1 ADRB1 ADCY5 HRH2
CRHR1 PRKAR2B S1PR4 ADGRF1 S1PR3 HTR6 OR1E3 CNR2 GCG GPHB5 RAMP2 ADORA2B AGRP CALCA ADCY9 PRKACG RAP1A ADCY4 ADGRG4 TBXA2R OR1G1 ADCY3 MGRN1 PTGER4 GNG2
GHRH ADGRF2P MRGPRD DRD1 RAMP1 RACK1 RXFP1 PTGFR ADRA2A GSK3A TCP11 DGKQ ADGRD1 RAPGEF3 GPR119 ADCYAP1 GPR161 ABCA1 PTH1R ADCY6 LPAR3 CXCL9 PTGER3 UCN2 GPR61
GPR62 TAAR1 VIPR2 S1PR5 OR1A1 NOS1 ADGRG6 ADGRF4 ADRB3 GPR157 TAAR9 TSHR GHRHR PTHLH DRD5 GNAL GPR68 S1PR1 CRTC3 S1PR2 MRGPRE ADORA2A ADCY7 TAC3 ADM
GIP VIPR1 AVPR2 PRKAR2A PTGER2 OR5V1 ADRA1B GPR12 GPR101 PRKAR1B MRAP UCN3 LPAR1 GPER1 LHCGR GAL ADGRL3 POMC MC2R GALR2 GPR26 GNAS PDE3B PDE3A CXCR3
APP PRKCA TAAR5 GPBAR1 RIT2 GPRC6A GPR65 CALCRL PRKACB ADCY2 GPR3 DRD3 IAPP HTR7 TAAR6 CHGA FBN1 GNAI2 ADRB2 GCGR ADM5 MAPK7 LPAR2 PRKAR1A MRAP2
CALCR TACR2 PTH PF4 GPR78 GNAI1 CXCL10 PRKACA PRKX ADGRF5 OPN4 PTGIR ADRA1A FSHR PDE4B GIPR SCT RAPGEF2 GNB1 ADGRF3

Gene list: GOBP_ADENYLATE_CYCLASE_ACTIVATING_G_PROTEIN_COUPLED_RECEPTOR_SIGNALING_PATHWAY
adenylate cyclase-activating G protein-coupled receptor signaling pathway
Exact source: GO:0007189
